# KMT2B (lysine methyltransferase 2B)

Organism: Homo sapiens
Source: DoRothEA, low-confidence levels D and E
Confidence scale: A (highest, curated) to E (lowest, predicted from motifs or co-expression)

Confidence D, positive mode of regulation (106):
ABCB9, AC006486.10, ACOX3, AIRIM, AP4B1, ARHGEF7, ARID1A, ATM, ATP5MG, ATXN2L, BCLAF1, BLK, BRWD1, BUB1, CARF, CBLL1, CCAR1, CCDC12, CCDC77, CCNT2, CD53, CD81, CDC45, CNOT1, CNR2,
COA1, COMMD1, COPB1, COPS7B, CTD, CTDNEP1, CYB5D2, DHX9, DOCK8, EIPR1, ELP5, EP300, ESF1, EXOSC3, GPBP1L1, INTS4, IRAG2, IRF8, ISG20, KMT2A, LAMTOR5, LINC00921, LINC01353, MCM7, MOB3A,
MRPS27, MYBL1, NSUN6, NUP160, NUP88, OGFOD2, PCBP2, PCM1, PIPOX, PISD, PNPLA6, POLE, PPP1R37, PPP6R1, PRPF40A, PSMA3, RBM39, RECQL5, RHO, RIC8A, RNU7-1, RPL6, RRM2B, SF3B1, SF3B3,
SMARCD2, SMC1A, SMC4, SNORA4, SNX1, SNX8, SUPT5H, SYNE2, SYVN1, TARDBP, TATDN3, TMEM126A, TMEM69, TNRC6B, TPR, UBC, UQCC6, USP39, USP48, WASHC4, WRAP53, XRCC5, ZC3H12D, ZC3H7A, ZCCHC10,
ZNF106, ZNF263, ZNF569, ZNF570, ZNF668, ZNF773
